Organism: Homo sapiens
Source: Enrichr library BioPlex 2017
Set type: proteins that physically interact with the named protein or belong to its complex
Resource: http://bioplex.hms.harvard.edu/

Genes (12):
SIRT1, METTL15, KBTBD6, EXT2, CD70, CDH5, KBTBD7, SCN2B, HECTD3, ZZEF1, TRIM69, ZNF638

Set: RBFA
